GO term: positive regulation of NK T cell differentiation
Species: Mus musculus
Database: Gene Ontology annotations
Description: Any process that activates or increases the frequency, rate or extent of natural killer T cell differentiation.
Identifier: GO:0051138
Synonyms: positive regulation of natural killer T cell differentiation; positive regulation of natural T cell differentiation; positive regulation of NK T lymphocyte differentiation; positive regulation of NK T-cell differentiation; positive regulation of NK T-lymphocyte differentiation; positive regulation of NKT cell differentiation
Parent terms: is a positive regulation of alpha-beta T cell differentiation; is a regulation of NK T cell differentiation
Regulates: positively regulates NK T cell differentiation
Aspect: biological process
Evidence codes: IMP mutant phenotype

Genes annotated directly (5):
- Ap3b1 (adaptor-related protein complex 3, beta 1 subunit): acts upstream of or within, IMP PMID:14557411
- Ikzf1 (IKAROS family zinc finger 1): acts upstream of or within, IMP PMID:10366784
- Tgfbr2 (transforming growth factor, beta receptor II): acts upstream of or within, IMP PMID:16973387
- Cd1d1 (CD1d1 antigen): acts upstream of or within, IMP PMID:10201995; IMP PMID:9133426
- Ap3d1 (adaptor-related protein complex 3, delta 1 subunit): acts upstream of or within, IMP PMID:14557411
